NDUFB3 (Homo sapiens): relations recorded in curated interaction databases

NDUFB3 interacts with ADGRE5 (BioGRID) [PMID 33961781]; APP (BioGRID) [PMID 21832049]; AQP3 (BioGRID) [PMID 33961781]; ATP5F1C (IntAct/BioGRID/HPRD) [PMID 16169070]; BCAP31 (BioGRID) [PMID 31536960]; BTNL3 (BioGRID) [PMID 33961781]; C11orf87 (BioGRID) [PMID 33961781]; C15orf48 (BioGRID) [PMID 27499296]; C3AR1 (BioGRID) [PMID 33961781]; CASD1 (BioGRID) [PMID 33961781]; CCR6 (BioGRID) [PMID 33961781]; COX4I1 (BioGRID) [PMID 31536960]; COX6C (BioGRID) [PMID 31536960]; CRELD1 (BioGRID) [PMID 33961781]; CSGALNACT2 (IntAct/BioGRID) [PMID 28514442]; CYB5A (BioGRID) [PMID 31536960]; CYP2J2 (BioGRID) [PMID 33961781]; DNAJC30 (BioGRID) [PMID 33961781]; DPEP1 (IntAct/BioGRID) [PMID 28514442, 33961781]; DYNLT2B (BioGRID) [PMID 33961781]; EMP3 (BioGRID) [PMID 33961781]; ENPP6 (IntAct/BioGRID) [PMID 26186194, 28514442, 33961781]; ESR1 (IntAct/BioGRID) [PMID 31527615]; EXTL3 (BioGRID) [PMID 33961781]; FNDC4 (BioGRID) [PMID 26186194, 33961781].
NDUFB3 interacts with FUT1 (BioGRID) [PMID 33961781]; GALNT6 (BioGRID) [PMID 33961781]; GJA8 (BioGRID) [PMID 33961781]; GPR12 (BioGRID) [PMID 33961781]; GPR17 (BioGRID) [PMID 33961781]; GPR34 (BioGRID) [PMID 33961781]; HEATR3 (BioGRID) [PMID 35271311]; HNF4A (BIND) [PMID 14988562]; HSCB (IntAct/BioGRID) [PMID 28380382]; IMMP1L (IntAct/BioGRID) [PMID 31617661]; IPPK (BioGRID) [PMID 33961781]; KDSR (BioGRID) [PMID 33961781]; LPAR1 (IntAct/BioGRID) [PMID 28514442]; MAPT (IntAct) [PMID 35063084]; MAX (BIND) [PMID 12808131]; MGARP (BioGRID) [PMID 33961781]; MT-ND1 (IntAct/BioGRID) [PMID 19688755, 33961781]; MT-ND2 (BioGRID) [PMID 33961781]; MT-ND4 (IntAct/BioGRID) [PMID 19688755, 33961781]; MT-ND5 (BioGRID) [PMID 33961781]; MYC (BIND) [PMID 12808131]; MYH9 (BioGRID) [PMID 35271311]; NDUFA1 (BioGRID) [PMID 33961781]; NDUFA10 (IntAct/BioGRID) [PMID 19688755, 33961781]; NDUFA11 (IntAct/BioGRID) [PMID 19688755, 24344204].
NDUFB3 interacts with NDUFA12 (IntAct/BioGRID) [PMID 19688755, 24344204, 33961781]; NDUFA13 (IntAct/BioGRID) [PMID 19688755, 24344204, 33961781]; NDUFA2 (IntAct/BioGRID) [PMID 19688755, 33961781]; NDUFA3 (BioGRID) [PMID 33961781]; NDUFA4 (IntAct/BioGRID) [PMID 19688755, 27499296]; NDUFA5 (IntAct/BioGRID) [PMID 19688755, 33961781]; NDUFA6 (IntAct/BioGRID) [PMID 12611891, 19688755, 33961781]; NDUFA7 (IntAct/BioGRID) [PMID 19688755, 33961781]; NDUFA8 (IntAct/BioGRID) [PMID 19688755, 26186194, 28514442, 33961781]; NDUFA9 (IntAct/BioGRID) [PMID 19688755, 24344204, 33961781]; NDUFAB1 (BioGRID) [PMID 33961781]; NDUFAF4 (BioGRID) [PMID 33961781]; NDUFB1 (BioGRID) [PMID 33961781]; NDUFB10 (IntAct/BioGRID) [PMID 19688755, 33961781]; NDUFB11 (IntAct/BioGRID) [PMID 19688755, 28514442, 33961781]; NDUFB4 (BioGRID) [PMID 33961781]; NDUFB5 (IntAct/BioGRID) [PMID 19688755, 28514442, 33961781]; NDUFB6 (BioGRID) [PMID 33961781]; NDUFB7 (IntAct/BioGRID) [PMID 19688755, 33961781]; NDUFB8 (IntAct/BioGRID) [PMID 19688755, 33961781]; NDUFB9 (IntAct/BioGRID) [PMID 19688755, 33961781]; NDUFC2 (IntAct/BioGRID) [PMID 19688755, 33961781]; NDUFS1 (IntAct/BioGRID) [PMID 19688755, 33961781]; NDUFS2 (IntAct/BioGRID) [PMID 19688755, 33961781]; NDUFS3 (IntAct/BioGRID) [PMID 19688755, 26186194, 27499296, 28514442, 33961781].
NDUFB3 interacts with NDUFS4 (IntAct/BioGRID) [PMID 19688755, 31536960, 33961781]; NDUFS5 (IntAct/BioGRID) [PMID 19688755, 33961781]; NDUFS6 (IntAct/BioGRID) [PMID 19688755, 28514442, 33961781]; NDUFS7 (IntAct/BioGRID) [PMID 19688755, 28514442, 33961781]; NDUFS8 (IntAct/BioGRID) [PMID 19688755, 33961781]; NDUFV1 (IntAct/BioGRID) [PMID 19688755, 33961781]; NDUFV2 (IntAct/BioGRID) [PMID 19688755, 33961781]; NDUFV3 (IntAct/BioGRID) [PMID 19688755, 33961781]; OPRL1 (BioGRID) [PMID 33961781]; OPRM1 (IntAct/BioGRID) [PMID 28514442, 33961781]; P2RY10 (BioGRID) [PMID 33961781]; PARL (IntAct/BioGRID) [PMID 31617661]; PHGDH (BioGRID) [PMID 35271311]; PLEKHA4 (BioGRID) [PMID 31091453]; PRRT2 (BioGRID) [PMID 33961781]; PRSS8 (BioGRID) [PMID 33961781]; RAD23A (BioGRID) [PMID 19292762]; RNF4 (BioGRID) [PMID 29180619]; SAYSD1 (BioGRID) [PMID 33961781]; SIDT2 (BioGRID) [PMID 33961781]; SLC22A9 (IntAct/BioGRID) [PMID 28514442]; SV2A (BioGRID) [PMID 33961781]; TACR1 (BioGRID) [PMID 33961781]; TAF1 (BIND) [PMID 12808131]; VAPB (IntAct/BioGRID) [PMID 28514442, 33961781].
NDUFB3 interacts with WIF1 (BioGRID) [PMID 33961781]; YIPF3 (IntAct/BioGRID) [PMID 28514442, 33961781].
NDUFB3 is affected by FAD (IntAct) [PMID 14681455, 16756485, 16828051, 24344204, 30030361]; FMN(3-) (IntAct) [PMID 14681455, 16756485, 16828051, 24344204, 30030361]; Fe2S2 iron-sulfur cluster (IntAct) [PMID 14681455, 16756485, 16828051, 24344204, 30030361]; Fe4S4 iron-sulfur cluster (IntAct) [PMID 14681455, 16756485, 16828051, 24344204, 30030361]; iron-sulfur cluster (IntAct) [PMID 14681455, 16756485, 16828051, 24344204, 30030361].
NDUFB3 is in a complex with MT-ND1 (IntAct/CORUM) [PMID 12611891, 14681455, 16756485, 16828051, 24344204, 30030361]; MT-ND2 (IntAct/CORUM) [PMID 12611891, 14681455, 16756485, 16828051, 24344204, 30030361]; MT-ND3 (IntAct/CORUM) [PMID 12611891, 14681455, 16756485, 16828051, 24344204, 30030361]; MT-ND4 (IntAct/CORUM) [PMID 14681455, 15317750, 16756485, 16828051, 24344204, 30030361]; MT-ND4L (IntAct/CORUM) [PMID 12611891, 14681455, 16756485, 16828051, 24344204, 30030361]; MT-ND5 (IntAct/CORUM) [PMID 12611891, 14681455, 15317750, 16756485, 16828051, 24344204 and 1 more]; MT-ND6 (IntAct/CORUM) [PMID 12611891, 14681455, 16756485, 16828051, 24344204, 30030361]; NDUFA1 (IntAct/CORUM) [PMID 12611891, 14681455, 16756485, 16828051, 24344204, 30030361]; NDUFA10 (IntAct/CORUM) [PMID 12611891, 14681455, 16756485, 16828051, 24344204, 30030361]; NDUFA11 (IntAct/CORUM) [PMID 12611891, 14681455, 16756485, 16828051, 24344204, 30030361]; NDUFA12 (IntAct/CORUM) [PMID 12611891, 14681455, 16756485, 16828051, 24344204, 30030361]; NDUFA13 (IntAct/CORUM) [PMID 12611891, 14681455, 16756485, 16828051, 24344204, 30030361]; NDUFA2 (IntAct/CORUM) [PMID 12611891, 14681455, 16756485, 16828051, 24344204, 30030361]; NDUFA3 (IntAct/CORUM) [PMID 12611891, 14681455, 16756485, 16828051, 24344204, 30030361]; NDUFA4 (CORUM) [PMID 12611891, 15317750]; NDUFA5 (IntAct/CORUM) [PMID 12611891, 14681455, 16756485, 16828051, 24344204, 30030361]; NDUFA6 (IntAct/CORUM) [PMID 12611891, 14681455, 16756485, 16828051, 24344204, 30030361]; NDUFA7 (IntAct/CORUM) [PMID 12611891, 14681455, 16756485, 16828051, 24344204, 30030361]; NDUFA8 (IntAct/CORUM) [PMID 12611891, 14681455, 16756485, 16828051, 24344204, 30030361]; NDUFA9 (IntAct/CORUM) [PMID 12611891, 14681455, 16756485, 16828051, 24344204, 30030361]; NDUFAB1 (IntAct/CORUM) [PMID 12611891, 14681455, 15317750, 16756485, 16828051, 24344204 and 1 more]; NDUFB1 (IntAct/CORUM) [PMID 12611891, 14681455, 15317750, 16756485, 16828051, 24344204 and 1 more]; NDUFB10 (IntAct/CORUM) [PMID 12611891, 14681455, 15317750, 16756485, 16828051, 24344204 and 1 more]; NDUFB11 (IntAct/CORUM) [PMID 12611891, 14681455, 15317750, 16756485, 16828051, 24344204 and 1 more]; NDUFB2 (IntAct/CORUM) [PMID 12611891, 14681455, 15317750, 16756485, 16828051, 24344204 and 1 more].
NDUFB3 is in a complex with NDUFB4 (IntAct/CORUM) [PMID 12611891, 14681455, 15317750, 16756485, 16828051, 24344204 and 1 more]; NDUFB5 (IntAct/CORUM) [PMID 12611891, 14681455, 15317750, 16756485, 16828051, 24344204 and 1 more]; NDUFB6 (IntAct/CORUM) [PMID 12611891, 14681455, 15317750, 16756485, 16828051, 24344204 and 1 more]; NDUFB7 (IntAct/CORUM) [PMID 12611891, 14681455, 15317750, 16756485, 16828051, 24344204 and 1 more]; NDUFB8 (IntAct/CORUM) [PMID 12611891, 14681455, 15317750, 16756485, 16828051, 24344204 and 1 more]; NDUFB9 (IntAct/CORUM) [PMID 12611891, 14681455, 15317750, 16756485, 16828051, 24344204 and 1 more]; NDUFC1 (IntAct/CORUM) [PMID 12611891, 14681455, 16756485, 16828051, 24344204, 30030361]; NDUFC2 (IntAct/CORUM) [PMID 12611891, 14681455, 15317750, 16756485, 16828051, 24344204 and 1 more]; NDUFS1 (IntAct/CORUM) [PMID 12611891, 14681455, 16756485, 16828051, 24344204, 30030361]; NDUFS2 (IntAct/CORUM) [PMID 12611891, 14681455, 16756485, 16828051, 24344204, 30030361]; NDUFS3 (IntAct/CORUM) [PMID 12611891, 14681455, 16756485, 16828051, 24344204, 30030361]; NDUFS4 (IntAct/CORUM) [PMID 12611891, 14681455, 16756485, 16828051, 24344204, 30030361]; NDUFS5 (IntAct/CORUM) [PMID 12611891, 14681455, 16756485, 16828051, 24344204, 30030361]; NDUFS6 (IntAct/CORUM) [PMID 12611891, 14681455, 16756485, 16828051, 24344204, 30030361]; NDUFS7 (IntAct/CORUM) [PMID 12611891, 14681455, 16756485, 16828051, 24344204, 30030361]; NDUFS8 (IntAct/CORUM) [PMID 12611891, 14681455, 16756485, 16828051, 24344204, 30030361]; NDUFV1 (IntAct/CORUM) [PMID 12611891, 14681455, 16756485, 16828051, 24344204, 30030361]; NDUFV2 (IntAct/CORUM) [PMID 12611891, 14681455, 16756485, 16828051, 24344204, 30030361]; NDUFV3 (IntAct/CORUM) [PMID 12611891, 14681455, 16756485, 16828051, 24344204, 30030361].